Organism: Homo sapiens
Source: DisGeNET, all sources
Class: Injury or Poisoning

Score 0.3 or more (11):
- HLA-DPB1 (major histocompatibility complex, class II, DP beta 1)
- TGFB1 (transforming growth factor beta 1)
- TNF (tumor necrosis factor)
- BTNL2 (butyrophilin like 2)
- CD28 (CD28 molecule)
- ACE (angiotensin I converting enzyme)
- GCLM (glutamate-cysteine ligase modifier subunit)
- HLA-DPB2 (major histocompatibility complex, class II, DP beta 2 (pseudogene))
- HLA-DRB1 (major histocompatibility complex, class II, DR beta 1)
- IL2RA (interleukin 2 receptor subunit alpha)
- IL6 (interleukin 6)

Disease: Berylliosis
UMLS: C0005138
